Organism: Homo sapiens
Source: Enrichr library GWAS Catalog 2025
Set type: genes mapped to variants associated with a trait
Resource: https://www.ebi.ac.uk/gwas

Genes (9):
GFPT1, GMCL1, GUCY1A2, KATNIP, MRAP2, MYRIP, RASA3, SCN1A, STXBP1

Gene set: WHOLE BRAIN GREY MATTER DENSITY
